Phenotype: Difficulty running
Species: Homo sapiens
Database: Human Phenotype Ontology gene annotations
Description: Reduced ability to run.
Identifier: HP:0009046
Parent terms: is a Functional motor deficit

Genes with this phenotype in their diseases (58):
- ADSS1 (adenylosuccinate synthase 1): Adenylosuccinate synthetase-like 1-related distal myopathy (ORPHA:482601, frequent)
- AGRN (agrin): congenital myasthenic syndrome 8 (OMIM:615120, 2/2)
- ALG14 (ALG14 UDP-N-acetylglucosaminyltransferase subunit): Congenital myasthenic syndrome with glycosylation defect (ORPHA:353327, occasional)
- ALG2 (ALG2 alpha-1,3/1,6-mannosyltransferase): Congenital myasthenic syndrome with glycosylation defect (ORPHA:353327, occasional)
- ANO5 (anoctamin 5): Distal anoctaminopathy (ORPHA:399096, frequent); Miyoshi muscular dystrophy 3 (OMIM:613319)
- ATP2A1 (ATPase sarcoplasmic/endoplasmic reticulum Ca2+ transporting 1): Brody myopathy (OMIM:601003, 1/5)
- BICD2 (BICD cargo adaptor 2): autosomal dominant childhood-onset proximal spinal muscular atrophy with contractures (OMIM:615290)
- BIN1 (bridging integrator 1): Autosomal recessive centronuclear myopathy (ORPHA:169186, frequent)
- COL12A1 (collagen type XII alpha 1 chain): Bethlem myopathy 2 (OMIM:616471)
- COL6A1 (collagen type VI alpha 1 chain): Bethlem myopathy 1A (OMIM:158810, 1/2)
- DARS2 (aspartyl-tRNA synthetase 2, mitochondrial): Charcot-Marie-tooth disease axonal type 2LL (OMIM:621485, 1/1)
- DNAJB6 (DnaJ heat shock protein family (Hsp40) member B6): autosomal dominant limb-girdle muscular dystrophy type 1D (DNAJB6) (OMIM:603511, 1/9)
- DPAGT1 (dolichyl-phosphate N-acetylglucosaminephosphotransferase 1): Congenital myasthenic syndrome with glycosylation defect (ORPHA:353327, occasional)
- DYNC1H1 (dynein cytoplasmic 1 heavy chain 1): autosomal dominant childhood-onset proximal spinal muscular atrophy without contractures (OMIM:158600); Charcot-Marie-Tooth disease axonal type 2O (OMIM:614228)
- DYSF (dysferlin): autosomal recessive limb-girdle muscular dystrophy type 2B (OMIM:253601); Dysferlin-related limb-girdle muscular dystrophy R2 (ORPHA:268, occasional)
- FBXO38 (F-box protein 38): neuronopathy, distal hereditary motor, type 2D (OMIM:615575)
- FHL1 (four and a half LIM domains 1): reducing body myopathy 1B (OMIM:300718, 1/1)
- FKRP (fukutin related protein): FKRP-related limb-girdle muscular dystrophy R9 (ORPHA:34515, occasional)
- FLNC (filamin C): FLNC-related handgrip and calf weakness-distal myopathy (ORPHA:63273, frequent)
- GFPT1 (glutamine--fructose-6-phosphate transaminase 1): Congenital myasthenic syndrome with glycosylation defect (ORPHA:353327, occasional)
- GMPPB (GDP-mannose pyrophosphorylase B): Congenital myasthenic syndrome with glycosylation defect (ORPHA:353327, occasional)
- KBTBD13 (kelch repeat and BTB domain containing 13): nemaline myopathy 6 (OMIM:609273)
- KCNC3 (potassium voltage-gated channel subfamily C member 3): Spinocerebellar ataxia type 13 (ORPHA:98768, frequent)
- KIF1A (kinesin family member 1A): hereditary spastic paraplegia 30B (OMIM:620607, 3/3)
- KY (kyphoscoliosis peptidase): Kyphoscoliosis-lateral tongue atrophy-hereditary spastic paraplegia syndrome (ORPHA:496689, frequent)
- LAMA2 (laminin subunit alpha 2): muscular dystrophy, limb-girdle, autosomal recessive 23 (OMIM:618138, 1/1)
- LMNA (lamin A/C): Emery-Dreifuss muscular dystrophy 2, autosomal dominant (OMIM:181350, 7/7)
- MEGF10 (multiple EGF like domains 10): MEGF10-related myopathy (OMIM:614399)
- MFN2 (mitofusin 2): Autosomal dominant Charcot-Marie-Tooth disease type 2A2 (ORPHA:99947, frequent)
- MICU1 (mitochondrial calcium uptake 1): proximal myopathy with extrapyramidal signs (OMIM:615673, 7/15); Proximal myopathy with extrapyramidal signs (ORPHA:401768, frequent)
- MORC2 (MORC family CW-type zinc finger 2): Autosomal dominant Charcot-Marie-Tooth disease type 2Z (ORPHA:466768, frequent)
- MT-TE (mitochondrially encoded tRNA glutamic acid): Myopathy and diabetes mellitus (ORPHA:2596, frequent)
- MYH7 (myosin heavy chain 7): myopathy, myosin storage, autosomal dominant (OMIM:608358, 1/4)
- MYPN (myopalladin): Cap myopathy (ORPHA:171881, occasional)
- NEFL (neurofilament light chain): Autosomal dominant Charcot-Marie-Tooth disease type 2E (ORPHA:99939, frequent)
- PEX2 (peroxisomal biogenesis factor 2): peroxisome biogenesis disorder 5B (OMIM:614867)
- PNPLA2 (patatin like domain 2, triacylglycerol lipase): neutral lipid storage myopathy (OMIM:610717); Neutral lipid storage disease with myopathy (ORPHA:98908, frequent)
- POPDC3 (popeye domain cAMP effector 3): muscular dystrophy, limb-girdle, autosomal recessive 26 (OMIM:618848)
- PYROXD1 (pyridine nucleotide-disulphide oxidoreductase domain 1): myofibrillar myopathy 8 (OMIM:617258)
- RAPSN (receptor associated protein of the synapse): congenital myasthenic syndrome 11 (OMIM:616326, 1/4)
- REEP1 (receptor accessory protein 1): Autosomal dominant spastic paraplegia type 31 (ORPHA:101011, frequent)
- REEP2 (receptor accessory protein 2): spastic paraplegia 72b, autosomal recessive (OMIM:620606, 2/2)
- RYR1 (ryanodine receptor 1): Autosomal recessive centronuclear myopathy (ORPHA:169186, frequent); Moderate multiminicore disease with hand involvement (ORPHA:178145, frequent); congenital multicore myopathy with external ophthalmoplegia (OMIM:255320); 1 more
- RYR3 (ryanodine receptor 3): congenital myopathy 20 (OMIM:620310, 1/1)
- SFXN4 (sideroflexin 4): growth and developmental delay-hypotonia-vision impairment-lactic acidosis syndrome (OMIM:615578, 1/2)
- SGCG (sarcoglycan gamma): Gamma-sarcoglycan-related limb-girdle muscular dystrophy R5 (ORPHA:353, frequent)
- SNUPN (snurportin 1): muscular dystrophy, limb-girdle, autosomal recessive 29 (OMIM:620793, 1/1)
- SPEG (striated muscle enriched protein kinase): Autosomal recessive centronuclear myopathy (ORPHA:169186, frequent)
- STIM1 (stromal interaction molecule 1): myopathy, tubular aggregate, 1 (OMIM:160565)
- TCAP (titin-cap): autosomal recessive limb-girdle muscular dystrophy type 2G (OMIM:601954)
- TNNT1 (troponin T1, slow skeletal type): nemaline myopathy 5C, autosomal dominant (OMIM:620389, 2/11)
- TNPO3 (transportin 3): autosomal dominant limb-girdle muscular dystrophy type 1F (OMIM:608423)
- TPM2 (tropomyosin 2): Cap myopathy (ORPHA:171881, occasional)
- TPM3 (tropomyosin 3): Cap myopathy (ORPHA:171881, occasional)
- TTN (titin): Autosomal recessive centronuclear myopathy (ORPHA:169186, frequent); early-onset myopathy with fatal cardiomyopathy (OMIM:611705, 5/5)
- VCP (valosin containing protein): Autosomal dominant Charcot-Marie-Tooth disease type 2Y (ORPHA:435387, frequent)
- VMA21 (vacuolar ATPase assembly factor VMA21): X-linked myopathy with excessive autophagy (OMIM:310440)
- YARS1 (tyrosyl-tRNA synthetase 1): Charcot-Marie-Tooth disease dominant intermediate C (OMIM:608323, 1/1)
